Organism: Homo sapiens
Source: Probes & Drugs

Targets (15):
- TUBB6 (tubulin beta 6 class V): biochemical pActivity 4.79
- TUBB3 (tubulin beta 3 class III): biochemical pActivity 4.79
- TUBB2A (tubulin beta 2A class IIa): biochemical pActivity 4.79
- TUBA3C (tubulin alpha 3c): biochemical pActivity 4.79
- TUBB4B (tubulin beta 4B class IVb): biochemical pActivity 4.79
- TUBB1 (tubulin beta 1 class VI): biochemical pActivity 4.79
- TUBA1C (tubulin alpha 1c): biochemical pActivity 4.79
- TUBA1A (tubulin alpha 1a): biochemical pActivity 4.79
- TUBA3E (tubulin alpha 3e): biochemical pActivity 4.79
- TUBA1B (tubulin alpha 1b): biochemical pActivity 4.79
- TUBB2B (tubulin beta 2B class IIb): biochemical pActivity 4.79
- TUBB8 (tubulin beta 8 class VIII): biochemical pActivity 4.79
- TUBA4A (tubulin alpha 4a): biochemical pActivity 4.79
- TUBB4A (tubulin beta 4A class IVa): biochemical pActivity 4.79
- TUBB (tubulin beta class I): biochemical pActivity 4.79

Compound: PD180523
